GOBP_C21_STEROID_HORMONE_METABOLIC_PROCESS
Homo sapiens, MSigDB 2026.2.Hs, GO biological process

C21-steroid hormone metabolic process

Exact source: GO:0008207

Members (35):
- ADM (adrenomedullin)
- AKR1B1 (aldo-keto reductase family 1 member B)
- AKR1C1 (aldo-keto reductase family 1 member C1)
- AKR1C2 (aldo-keto reductase family 1 member C2)
- AKR1C3 (aldo-keto reductase family 1 member C3)
- AKR1C4 (aldo-keto reductase family 1 member C4)
- AKR1D1 (aldo-keto reductase family 1 member D1)
- BMP2 (bone morphogenetic protein 2)
- BMP5 (bone morphogenetic protein 5)
- BMP6 (bone morphogenetic protein 6)
- CACNA1H (calcium voltage-gated channel subunit alpha1 H)
- CLCN2 (chloride voltage-gated channel 2)
- CYP11A1 (cytochrome P450 family 11 subfamily A member 1)
- CYP11B1 (cytochrome P450 family 11 subfamily B member 1)
- CYP11B2 (cytochrome P450 family 11 subfamily B member 2)
- CYP17A1 (cytochrome P450 family 17 subfamily A member 1)
- CYP46A1 (cytochrome P450 family 46 subfamily A member 1)
- DAB2 (DAB adaptor protein 2)
- DGKQ (diacylglycerol kinase theta)
- DHRS2 (dehydrogenase/reductase 2)
- DHRS9 (dehydrogenase/reductase 9)
- DKK3 (dickkopf Wnt signaling pathway inhibitor 3)
- EDNRB (endothelin receptor type B)
- EGR1 (early growth response 1)
- FSHB (follicle stimulating hormone subunit beta)
- HSD17B10 (hydroxysteroid 17-beta dehydrogenase 10)
- HSD3B1 (hydroxy-delta-5-steroid dehydrogenase, 3 beta- and steroid delta-isomerase 1)
- HSD3B2 (hydroxy-delta-5-steroid dehydrogenase, 3 beta- and steroid delta-isomerase 2)
- LHB (luteinizing hormone subunit beta)
- REST (RE1 silencing transcription factor)
- SCP2 (sterol carrier protein 2)
- SRD5A1 (steroid 5 alpha-reductase 1)
- STAR (steroidogenic acute regulatory protein)
- TSPO (translocator protein)
- WNT4 (Wnt family member 4)
